FOXJ2 (Homo sapiens): relations recorded in MSigDB transcription factor motif sets

FOXJ2 controls expression of AAMP; ACACA; ACKR3; ACP6; ACVR1C; ADAM23; ADAMTSL1; ADGRB3; AMBN; AMELX; ANAPC11; ANGEL1; ANGPT1; ANGPTL1; ANP32D; AP2M1; ARF6; ARL4C; ARPP21; ARSG; ARTN; ATF3; ATF7; ATP1B4; ATP2A2.
FOXJ2 controls expression of ATP2A3; ATP2B4; ATRNL1; ATXN7L1; B3GLCT; BAMBI; BCL11A; BCL11B; BCL6; BDH1; BLID; BMAL1; BMI1; BMPR2; BMT2; BRCA2; BRIP1; BUB1; BUB3; C12orf54; C12orf57; C1orf122; C1orf43; C1orf87; C2CD2L.
FOXJ2 controls expression of C6orf136; C6orf62; CADM1; CALCOCO1; CALHM5; CAST; CCDC91; CCL2; CD180; CD68; CDAN1; CDH10; CDH20; CDH9; CDK14; CDK6; CELF4; CEND1; CH25H; CHCHD7; CHD2; CHD6; CHN2; CILK1; CLDN8.
FOXJ2 controls expression of CNTLN; COL10A1; COL13A1; COLCA1; CPEB4; CPNE1; CREB5; CRH; CRIM1; CRYGB; CSMD3; CSRNP3; CTNNAL1; CTXN1; CUX1; CXCL2; CYP26B1; DAAM1; DCDC1; DCHS1; DIXDC1; DLX2; DMC1; DMD; DNAH12.
FOXJ2 controls expression of DNAJB12; DNAJB9; DND1; DOCK3; DRD3; DTNA; DYNC1LI1; E2F5; ECT2; EDN1; EFEMP1; EGR2; ELMO3; ERG; ERRFI1; ESRRG; FABP4; FAM72A; FBXO11; FCHSD2; FEN1; FEZ1; FGF13; FGF7; FGF9.
FOXJ2 controls expression of FLOT1; FOXB1; FOXN1; FOXN3; FOXP1; FOXP2; FRAS1; FSTL1; GAP43; GARRE1; GFI1; GFRA1; GHR; GNAO1; GNAZ; GOLGA1; GOLM2; GPM6B; GPR107; GRIN2B; GRM3; GSTO2; GUCY2C; HAND2; HAS2.
FOXJ2 controls expression of HDAC9; HESX1; HEY2; HMCN1; HNF4A; HOXA10; HOXA11; HOXA7; HOXA9; HOXC12; HOXC4; HOXC6; HPSE2; HSD11B1; HSF2; HTR1F; ID1; ID2; IER3; IFFO1; IFNA10; IFNA17; IFNA5; IGFBP7; IGSF21.
FOXJ2 controls expression of IL17C; IL20; IL2RA; IMPDH1; INPP4B; IPO4; IRS4; JPH4; KCNK10; KCTD15; KIRREL3; KIRREL3-AS3; KLF12; KLF3; KLF3-AS1; KLHL1; KRT84; KTN1; LCP2; LEMD1; LEMD2; LGI1; LIFR; LINC00474; LINC03122.
FOXJ2 controls expression of LMO3; LRP1B; LRRTM3; LTA; LTBP1; LUC7L; LUC7L3; MAF; MAP2; MBD6; MCUB; MECOM; MEF2C; MFSD14B; MGLL; MITF; MLH3; MNAT1; MPPED2; MRPL47; MSL3; MSTN; MXI1; MYOCD; NCAM1.
FOXJ2 controls expression of NCDN; NDUFB5; NECAB3; NECTIN1; NECTIN3; NEIL3; NEO1; NEUROD2; NFIA; NFIB; NFIX; NKX2-1; NOG; NOL4L; NOVA1; NPTX2; NR2F1; NRAS; NREP; NRF1; NRG1; NRXN1; NSG2; NTF3; NTN1.
FOXJ2 controls expression of OLR1; ORC4; OTULINL; OTX2; PABIR1; PAFAH1B1; PAX6; PBX1; PCDH17; PCF11; PCYT1B; PDE4B; PDE4D; PDE7A; PDZD2; PDZD9; PHACTR3; PHF20L1; PHF6; PHTF2; PIK3C2A; PKIA; PLAG1; PLEC; PNKD.
FOXJ2 controls expression of PNOC; POGZ; POLG; POLR3F; POU3F4; POU4F2; PPARGC1A; PPM1B; PPM1D; PPP1CB; PRDM1; PRDM12; PREX2; PRKAG1; PRMT6; PRR34; PSMA8; PTCHD4; PTF1A; PTGR3; PTHLH; PTPRO; PURA; PYGO2; R3HDM2.
FOXJ2 controls expression of RAB3IP; RAB5B; RARB; RBFOX1; RBM39; REST; RGMA; RGS6; ROGDI; RORA; RORB; RPS6KB1; RTL9; RUNX2; SAR1B; SARAF; SATB1; SATB2; SCAMP1; SCG3; SCML1; SCUBE3; SDHC; SEMA3A; SEPTIN4.
FOXJ2 controls expression of SERINC5; SERPINI2; SIPA1; SKIDA1; SLC10A7; SLC26A7; SLC34A3; SLC35C2; SLC39A14; SLC39A8; SLC44A1; SLCO1A2; SLIT3; SLITRK2; SLN; SMARCD1; SOBP; SOX2; SOX6; SPTLC2; SRSF7; SSH2; SSH3; STOML2; STX5.
FOXJ2 controls expression of SUPT4H1; SYT6; TASP1; TBX5; TBXAS1; TCF21; TCF4; TEAD1; TFAP2B; TFEC; TGFB2; TLE4; TMEM156; TMEM229B; TMEM258; TNF; TNR; TOB1; TRERF1; TRIB2; TRIM2; TRPS1; TSPAN17; TSPYL2; TTC3.
FOXJ2 controls expression of TUBA1A; TWIST1; TWIST2; TXLNG; TYRO3; UBE2E1; UBR1; UCHL3; UCKL1; UGT1A6; USP2; UTRN; XPOT; YRDC; ZBTB18; ZBTB20; ZBTB37; ZC3H14; ZC3H6; ZFHX4; ZHX2; ZNF407; ZNF423.
FOXJ2 has its expression controlled by EBF2; NHLH1; PAX4; RELA; SPZ1; TCF3; VDR.